Organism: Canis lupus familiaris
Source: Gene Ontology annotations
Aspect: biological process
Evidence codes: IEA electronic annotation

Genes annotated directly (3):
- MLXIPL (MLX interacting protein like): involved in, IEA
- USF2 (upstream transcription factor 2, c-fos interacting): involved in, IEA
- USF1 (upstream transcription factor 1): involved in, IEA

GO term: glucose mediated signaling pathway
The process in which a change in the level of mono- and disaccharide glucose trigger the expression of genes controlling metabolic and developmental processes.
Identifier: GO:0010255
Synonyms: glucose mediated signalling
Parent terms: is a hexose mediated signaling; part of cellular response to glucose stimulus
